microRNA set: GO0003684 damaged dna binding
Species: Mus musculus
Database: miEAA, miRWalk GO mature

microRNAs (11):
mmu-miR-297a-5p, mmu-miR-7b-5p, mmu-miR-340-5p, mmu-miR-17-5p, mmu-miR-92a-3p, mmu-miR-26a-5p, mmu-miR-30e-5p, mmu-miR-541-5p, mmu-miR-24-3p, mmu-miR-223-3p, mmu-miR-203-3p
